Relations of Homo sapiens GNAS in MSigDB transcription factor motif sets, through Pathway Commons

GNAS has its expression controlled by ARNT; ATF2; ATF4; BPTF; CREB1; E4F1; ESR1; FOXO1; FOXO4; GATA2; GCM1; GTF2A1; GTF2A2; HSF1; LMO2; MAX; MAZ; MEF2A; MYB; MYC; MYOD1; PAX3; SREBF1; TAL1; TCF3.
GNAS has its expression controlled by TFCP2; TLX2; VSX1; ZIC2; ZIC3.